Vampyressa thyone: curated Gene Ontology annotations
Source: UniProt-GOA
Evidence codes: ISS sequence or structural similarity

mitochondrial inner membrane (cellular component, GO:0005743)
- MT-ND4L (NADH-ubiquinone oxidoreductase chain 4L): located in, ISS

respiratory chain complex I (cellular component, GO:0045271)
- MT-ND4L: part of, ISS

NADH dehydrogenase (ubiquinone) activity (molecular function, GO:0008137)
- MT-ND4L: enables, ISS
